# resistance to chemicals: decreased (tacrolimus)

Organism: Candida albicans SC5314
Source: Candida Genome Database phenotype annotations

Genes whose perturbation gives this phenotype (1):
- HSP21 (Hsp21p): null, homozygous diploid, classical genetics PMID:23533680

Parent terms: is a resistance to chemicals: decreased
